heterotrimeric G-protein complex
Homo sapiens, Harmonizome dataset GO Cellular Component Annotations 2023

Any of a family of heterotrimeric GTP-binding and hydrolyzing proteins; they belong to a superfamily of GTPases that includes monomeric proteins such as EF-Tu and RAS. Heterotrimeric G-proteins consist of three subunits; the alpha subunit contains the guanine nucleotide binding site and possesses GTPase activity; the beta and gamma subunits are tightly associated and function as a beta-gamma heterodimer; extrinsic plasma membrane proteins (cytoplasmic face) that function as a complex to transduce signals from G-protein coupled receptors to an effector protein. (Gene Ontology, GO_0005834)

Link: http://amigo.geneontology.org/amigo/term/GO:0005834
Set type: cellular component
Association: gene-cellular component associations from curated gene annotations
Measurement: association by literature curation

Genes (25):
GNA13, GNB5, GNB4, GNA14, GNAL, GNG2, GNAQ, GNAS, GNA11, GNG5, GNB1, GNA12, GNB2, GNAI3, GNG13, GNB3, GNGT2, GNA15, GNAI2, GNAI1, GNAO1, GNAT1, GNAT2, GNAT3, GNAZ
